# oxidoreductase activity, acting on the aldehyde or oxo group of donors, NAD or NADP as acceptor

Organism: Aspergillus nidulans FGSC A4
Source: Gene Ontology annotations
Aspect: molecular function
Evidence codes: IEA electronic annotation

Catalysis of an oxidation-reduction (redox) reaction in which an aldehyde or ketone (oxo) group acts as a hydrogen or electron donor and reduces NAD or NADP.

Genes annotated directly: enables, IEA (9):
- ANIA_01430 (uncharacterized protein)
- ANIA_01541 (aldehyde dehydrogenase)
- ANIA_02583 (glyceraldehyde-3-phosphate dehydrogenase (phosphorylating) gpdC)
- ANIA_03573 (aldehyde dehydrogenase family protein)
- ANIA_04050 (aldehyde dehydrogenase)
- ANIA_04793 (aspartate-semialdehyde dehydrogenase)
- ANIA_07141 (aldehyde dehydrogenase family protein)
- argEF (bifunctional acetylglutamate kinase/N-acetyl-gamma-glutamyl-phosphate reductase)
- gpdA (glyceraldehyde 3-phosphate dehydrogenase GpdA)

Further genes annotated to more specific terms (39):
- ANIA_00859 (uncharacterized protein)
- ANIA_02506 (uncharacterized protein)
- aldA
- ANIA_05799 (glutamate-5-semialdehyde dehydrogenase)
- ANIA_01689 (aldehyde dehydrogenase family protein)
- ANIA_09278 (uncharacterized protein)
- ANIA_06432 (uncharacterized protein)
- ANIA_06931 (uncharacterized protein)
- ANIA_06022 (uncharacterized protein)
- ANIA_05368 (uncharacterized protein)
- ANIA_06636 (meiotic recombination directing protein)
- ANIA_11105 (uncharacterized protein)
- ANIA_00740 (aldehyde dehydrogenase family protein)
- ANIA_02396 (uncharacterized protein)
- ANIA_02225 (putative nucleoside-diphosphate-sugar epimerase)
- AN7799
- ANIA_07315 (NAD-dependent succinate-semialdehyde dehydrogenase)
- ANIA_03829 (NAD-dependent succinate-semialdehyde dehydrogenase)
- prnC (1-pyrroline-5-carboxylate dehydrogenase prnC)
- ANIA_01585 (NAD-dependent succinate-semialdehyde dehydrogenase)
- ANIA_10269 (glycosyltransferase family protein)
- ANIA_05644 (hexadecenal dehydrogenase)
- ANIA_03591 (CoA-acylating methylmalonate-semialdehyde dehydrogenase)
- ANIA_04820 (NAD-dependent succinate-semialdehyde dehydrogenase)
- ANIA_10011 (NAD-dependent succinate-semialdehyde dehydrogenase)
- ANIA_09198 (aldehyde dehydrogenase family protein)
- ANIA_02987 (putative short-chain dehydrogenase/reductase family protein)
- ANIA_03495 (protein inpA)
- ANIA_05435 (uncharacterized protein)
- ANIA_08988 (uncharacterized protein)
- aarA (L-aminoadipate-semialdehyde dehydrogenase)
- ANIA_04126 (uncharacterized protein)
- ANIA_10602 (aldehyde dehydrogenase)
- ANIA_05348 (fatty acyl-CoA reductase)
- ANIA_08985 (aldehyde dehydrogenase family protein)
- ANIA_02116 (uncharacterized protein)
- ANIA_09034 (aldehyde dehydrogenase ALDH)
- ANIA_03205 (aldehyde dehydrogenase family protein)
- ANIA_04054 (aldehyde dehydrogenase family protein)

Identifier: GO:0016620
Parent terms: is a oxidoreductase activity, acting on the aldehyde or oxo group of donors
Child terms with annotated genes: N-acetyl-gamma-glutamyl-phosphate reductase (NADP+) activity (1); aldehyde dehydrogenase [NAD(P)+] activity (39); aspartate-semialdehyde dehydrogenase (NADP+) activity (1); glutamate-5-semialdehyde dehydrogenase (NADP+) activity (1); methylmalonate-semialdehyde dehydrogenase (acylating, NAD+) activity (2); succinate-semialdehyde dehydrogenase [NAD(P)+] activity (7); glyceraldehyde-3-phosphate dehydrogenase (phosphorylating, [NAD(P)+] ) activity (2); alcohol-forming very long-chain fatty acyl-CoA reductase (NADP+) activity (2); alcohol-forming long-chain fatty acyl-CoA reductase (NADP+) activity (2)
